Organism: Caenorhabditis elegans
Source: WormEnrichr library GO Biological Process 2018
Set type: genes annotated to a Gene Ontology biological process

Genes (10):
coq-6, coq-2, clk-1, coq-3, coq-5, Y62E10A.6, coq-1, coq-4, nduf-9, coq-8

Gene list: ubiquinone biosynthetic process (GO:0006744)
